Gene group: Unclassified sulfuric ester hydrolases (SEHYD-U)
Species: Drosophila melanogaster
Database: FlyBase gene groups
Identifier: FBgg0001541
Parent terms: subgroup of Sulfuric ester hydrolases (SEHYD)

Members (1):
- Ids (Iduronate 2-sulfatase)
